Organism: Homo sapiens
Source: Enrichr library BioPlex 2017
Set type: proteins that physically interact with the named protein or belong to its complex
Resource: http://bioplex.hms.harvard.edu/

Genes (26):
- C1QB (complement C1q B chain)
- CD79A (CD79a molecule)
- CHRM3 (cholinergic receptor muscarinic 3)
- CRTAC1 (cartilage acidic protein 1)
- DBT (dihydrolipoamide branched chain transacylase E2)
- DKKL1 (dickkopf like acrosomal protein 1)
- DTWD2 (DTW motif tRNA-uridine aminocarboxypropyltransferase 2)
- ETNK1 (ethanolamine kinase 1)
- FAM174A (family with sequence similarity 174 member A)
- HAVCR2 (hepatitis A virus cellular receptor 2)
- IL13RA2 (interleukin 13 receptor subunit alpha 2)
- IVNS1ABP (influenza virus NS1A binding protein)
- LRP1 (LDL receptor related protein 1)
- LRRTM1 (leucine rich repeat transmembrane neuronal 1)
- MAP2K2 (mitogen-activated protein kinase kinase 2)
- NME6 (NME/NM23 nucleoside diphosphate kinase 6)
- NPY2R (neuropeptide Y receptor Y2)
- NUP210 (nucleoporin 210)
- PDCD1 (programmed cell death 1)
- PINX1 (PIN2 (TERF1) interacting telomerase inhibitor 1)
- PLAUR (plasminogen activator, urokinase receptor)
- PMEL (premelanosome protein)
- RAB8B (RAB8B, member RAS oncogene family)
- SLC22A16 (solute carrier family 22 member 16)
- TRMT1 (tRNA methyltransferase 1)
- UNC119 (unc-119 lipid binding chaperone)

Set: CCRN4L
